transcription coactivator activity
Caenorhabditis elegans, Gene Ontology annotations

A transcription coregulator activity that activates or increases the transcription of specific gene sets via binding to a DNA-binding transcription factor at a specific genomic locus, either on its own or as part of a complex. Coactivators often act by altering chromatin structure and modifications. For example, one class of transcription coactivators modifies chromatin structure through covalent modification of histones. A second class remodels the conformation of chromatin in an ATP-dependent fashion. A third class modulates interactions of DNA-bound DNA-binding transcription factors with other transcription coregulators. A fourth class of coactivator activity is the bridging of a DNA-binding transcription factor to the general (basal) transcription machinery. The Mediator complex, which bridges sequence-specific DNA binding transcription factors and RNA polymerase, is also a transcription coactivator.

Identifier: GO:0003713
Synonyms: transcription co-activator activity
Parent terms: is a transcription coregulator activity
Aspect: molecular function
Evidence codes: IBA biological aspect of ancestor; IDA direct assay; IEA electronic annotation; IMP mutant phenotype; ISS sequence or structural similarity

Genes annotated directly (20):
- bro-1 (Core-binding factor subunit beta homolog bro-1): enables, IEA; IBA
- ham-3 (SWI/SNF chromatin-remodeling accessory subunit 1): enables, IMP PMID:32417234
- sys-1 (Beta-catenin homolog sys-1): enables, IDA PMID:15935762
- hmp-2 (Armadillo/beta-catenin-like repeat protein;Beta-catenin-like protein hmp-2): enables, IDA PMID:11560894; IBA
- wbp-2 (GRAM domain-containing protein): enables, IEA; IBA
- T01C3.2 (Transcription and mRNA export factor ENY2): enables, IEA
- taf-7.1 (TAFII55 protein conserved region domain-containing protein): enables, ISS PMID:11566890
- sma-9 (Transcription factor sma-9): enables, IMP PMID:17397820
- sel-8 (Protein lag-3): enables, IDA (has input lag-1) PMID:10830967
- mec-3 (Mechanosensory protein 3): enables, IDA PMID:10899123
- bar-1 (Beta-catenin/armadillo-related protein 1): enables, IDA PMID:11560894; IBA
- glp-1 (glp-1/Notch intracellular domain): enables, IDA PMID:9003776
- T13F2.2 (Putative RNA polymerase II transcriptional coactivator): enables, IDA PMID:25308091; IEA; IBA
- wrm-1 (Armadillo repeat-containing protein wrm-1): enables, IDA PMID:11560894; IBA
- sma-3 (Dwarfin sma-3): enables, IDA (has input daf-16) PMID:28549065
- eya-1 (Protein phosphatase eya-1): enables, ISS PMID:16154558
- mdt-15 (Mediator of RNA polymerase II transcription subunit 15): enables, IDA PMID:16651656
- C18B2.4 (GRAM domain-containing protein): enables, IEA; IBA
- hcf-1 (Host cell factor homolog hcf-1): enables, IMP PMID:11711630; IBA
- yap-1 (Yes-associated protein homolog 1): enables, IBA; ISS PMID:23396260

Genes annotated directly: enables, IBA (28):
- ada-2 (SANT domain-containing protein)
- attf-5 (AT hook Transcription Factor family)
- C05C9.3 (ULP_PROTEASE domain-containing protein)
- cbp-1 (Protein cbp-1)
- crtc-1 (CREB-regulated transcription coactivator 1 homolog)
- ctbp-1 (C-terminal-binding protein 1)
- dpy-22 (Mediator of RNA polymerase II transcription subunit 12)
- let-19 (Mediator of RNA polymerase II transcription subunit 13)
- let-49 (Mediator of RNA polymerase II transcription subunit 7)
- lin-40 (DIOX_N domain-containing protein;ELM2 domain-containing protein)
- lpin-1 (LNS2/PITP domain-containing protein)
- mbk-1 (Dual specificity tyrosine-phosphorylation-regulated kinase mbk-1)
- mdt-20 (Mediator of RNA polymerase II transcription subunit 20)
- mdt-6 (Mediator of RNA polymerase II transcription subunit 6)
- miz-1 (SP-RING-type domain-containing protein;Zmiz1 N-terminal tetratricopeptide repeat domain-containing protein)
- pqn-21 (C2H2-type domain-containing protein)
- pqn-73 (Prion-like-(Q/N-rich)-domain-bearing protein)
- pygo-1 (BZIP domain-containing protein;SH3 domain-containing protein)
- sam-10 (Single-stranded DNA-binding protein homolog sam-10)
- sea-2 (Signal element on autosome protein 2)
- set-16 (PHD-type domain-containing protein)
- sna-1 (Small Nuclear RNA (snRNA) Associated protein)
- snfc-5 (SWI/SNF Subunit INI1 DNA binding domain-containing protein)
- taf-6.1 (TAF (TBP-associated transcription factor) family;TAF6 C-terminal HEAT repeat domain-containing protein;Transcription initiation factor TFIID subunit 6)
- taf-6.2 (TAF6 C-terminal HEAT repeat domain-containing protein)
- taf-9 (Transcription initiation factor TFIID subunit 9)
- tag-342 (transcription initiation factor TFIID subunit 13 family protein)
- Y73E7A.1 (Coiled-coil domain-containing protein)
